Compound: PD224338
Species: Homo sapiens
Database: Probes & Drugs

Targets (7):
- CCNH (cyclin H): biochemical pActivity 6.23
- CCNK (cyclin K): biochemical pActivity 6.48
- CCNT1 (cyclin T1): biochemical pActivity 6.23
- CDK12 (cyclin dependent kinase 12): covalent; biochemical pActivity 6.81
- CDK13 (cyclin dependent kinase 13): biochemical pActivity 6.48
- CDK7 (cyclin dependent kinase 7): biochemical pActivity 6.23
- CDK9 (cyclin dependent kinase 9): biochemical pActivity 6.23
